# HEIGHT

Organism: Homo sapiens
Source: Enrichr library GWAS Catalog 2025
Set type: genes mapped to variants associated with a trait
Resource: https://www.ebi.ac.uk/gwas

Genes (1109):
ABCF2, ABHD15, ABHD2, ABR, ABRAXAS2, ACAN, ACAP2, ACBD4, ACOT11, ADAM28, ADAMTS10, ADAMTS12, ADAMTS17, ADAMTS2, ADAMTS3, ADAMTS5, ADAMTS6, ADAMTSL3, ADAP2, ADCY3, ADCY6, ADCY9, ADGRD1, ADGRG6, ADSL,
AEBP2, AFF3, AGPS, AGTR1, AGXT, AHCY, AHCYL1, AIF1, AKR1C1, AKR1C2, AKT3, ALDH1A2, ALDH2, ALPP, AMZ1, ANAPC10, ANAPC13, ANAPC16, ANK3, ANKFN1, ANKRD13B, ANKRD39, ANKRD52, ANKRD60, ANKRD9,
ANKS1A, ANTXR1, AP3D1, AP4E1, APBB2, APOLD1, APTX, ARFGEF2, ARHGAP24, ARHGAP26, ARHGEF11, ARHGEF12, ARHGEF3, ARID3B, ARID5B, ARL17A, ARL4A, ARSL, ASTN2, ATAD2B, ATAD5, ATF7, ATF7IP, ATOH7, ATP13A2,
ATP4B, ATP5MC1, ATP5MC2, ATP7A, ATXN3, ATXN7L3, AXDND1, AXIN1, AXIN2, B4GALNT3, BACH2, BAG6, BBS1, BBX, BCAS3, BCKDHA, BCKDHB, BCL2L2, BCL2L2-PABPN1, BCL6, BCL6B, BCL7A, BCR, BICD2, BMP2,
BMP3, BMP6, BNC2, BOC, BOD1, BOK, BORCS8, BORCS8-MEF2B, BPTF, BRDT, BTNL2, C2CD4A, C2CD4B, CA8, CABLES1, CACNA1D, CACNA1E, CACUL1, CAMK1D, CAMKMT, CAMLG, CAP2, CAPRIN2, CAPZA1, CAPZB,
CARNS1, CASKIN1, CATSPER1, CATSPER3, CATSPER4, CBFA2T2, CCDC12, CCDC152, CCDC17, CCDC182, CCDC25, CCDC3, CCDC80, CCDC82, CCDC88A, CCDC91, CCN6, CCND1, CCND2, CCNF, CCT2, CD164, CD79B, CDC14B, CDC42EP3,
CDC5L, CDCA7L, CDH13, CDHR2, CDK10, CDK20, CDK5RAP2, CDK6, CDKN2C, CDO1, CDON, CELF6, CENPO, CENPP, CENPW, CEP120, CEP250, CEP63, CEP95, CFAP43, CFAP61, CFAP65, CFB, CHAD, CHAF1B,
CHAMP1, CHCHD7, CHD1L, CHD7, CHD8, CHFR, CHST11, CIAO3, CIDEB, CKB, CLCN5, CLIC4, CLOCK, CLPB, CMIP, CMTM8, CNPY2, COG6, COIL, COL11A1, COL11A2, COL15A1, COL25A1, COL27A1, COL6A2,
COL6A3, COLGALT2, COMMD1, COMMD7, COPB1, COPG1, COPS7B, COX18, CPAMD8, CPLANE1, CPN1, CPPED1, CPSF2, CPSF6, CPZ, CRADD, CRB1, CREB3L2, CREB5, CREBL2, CRIM1, CRIP3, CRIPT, CRISPLD2, CRLF3,
CRYBA2, CS, CSF1, CSGALNACT1, CSH1, CSH2, CSHL1, CST6, CTBP2, CTDSP2, CTIF, CYP19A1, CYP20A1, CYP26B1, CYTL1, DAAM2, DAB2, DAP, DAPK1, DCAF12, DCAF16, DCAF7, DCBLD1, DCBLD2, DCLK1,
DCST1, DCUN1D4, DDAH1, DDR2, DDX25, DDX27, DDX46, DDX51, DDX6, DEF6, DGKE, DGKH, DIS3L2, DLC1, DLEU7, DLG2, DLK1, DMAC2, DNAH2, DNAJC27, DNASE1L3, DNM2, DNM3, DNMT3A, DNPEP,
DOC2A, DOCK3, DOK1, DOK7, DOT1L, DPEP1, DPP6, DPY19L3, DRAM1, DROSHA, DSE, DTL, DTNB, DUSP16, DUSP29, DUT, DYM, DYNC2I1, E2F1, E2F7, ECD, ECE1, EEF1AKMT2, EFCAB13, EFEMP1,
EFR3B, EIF2AK3, EIF3H, EIF4E2, EIF6, ELF1, ELMO1, ELN, ELP1, ENPP1, ENPP2, ENTPD4, EPB41L1, EPB41L2, EPDR1, ERC1, ERGIC3, ERVW-1, ESR1, ETS1, ETV1, ETV6, EXOC6B, EXT1, EXT2,
EXTL3, EZH1, EZH2, FAAH2, FADS1, FADS2, FAM110D, FAM184B, FANCE, FANCI, FARS2, FASTKD2, FAT3, FBLN5, FBN1, FBN2, FBP2, FBRSL1, FBXW11, FEM1A, FER, FERD3L, FEV, FGF12, FGF16,
FGF18, FGF19, FGFR4, FHOD3, FIBIN, FIG4, FILIP1, FKBP6, FKBP9, FLI1, FLNB, FNDC3B, FOLH1, FOXM1, FOXO3, FOXP1, FOXP2, FREM1, FRS2, FRYL, FSD1L, FST, FSTL5, FUBP3, FYN,
G6PC3, GAB1, GABBR1, GAL, GALR1, GATAD1, GATAD2A, GATAD2B, GCKR, GDAP2, GDF5, GDPD5, GFPT2, GH2, GHR, GHRH, GHSR, GIPC2, GLCCI1, GLDC, GLDN, GLI2, GLIS3, GMDS, GNA12,
GNAS, GNAZ, GOLIM4, GPAM, GPC5, GPR20, GPR78, GRB7, GRIN2B, GRK5, GRM4, GSDMC, GSPT1, GSS, GTPBP4, GYPA, H1-10, H1-3, H1-4, H2BC5, H4C3, H4C5, H6PD, HABP4, HACE1,
HAGHL, HAPLN3, HDAC11, HDAC9, HEATR5B, HEBP1, HEMK1, HES7, HGFAC, HHIP, HLA-A, HLA-B, HLA-C, HLA-DQA2, HLA-DQB1, HMGA1, HMGA2, HNRNPC, HOMER1, HOMEZ, HSPG2, HTR1D, ICAM1, ID4, IER2,
IGF1, IGF1R, IGF2BP2, IGF2BP3, IGFBP3, IGFBP4, IGFBP5, IGFN1, IGLL1, IGSF11, IHH, IHO1, IKZF1, IL16, IL17A, IL17RD, IL20RB, ILF3, ILRUN, INPP5B, INSR, IP6K3, IPPK, ITGB3, ITIH3,
ITM2A, ITPK1, ITSN1, JAK2, JAZF1, JMJD4, JPH3, KCNB1, KCNE2, KCNJ12, KCNJ15, KCNN3, KCNQ1, KCNQ3, KCNRG, KCNS3, KDM2A, KDM6B, KIF13A, KIF1A, KIZ, KLF11, KLF6, KLHL42, KNTC1,
KRT20, KRT23, KRTAP11-1, L3MBTL3, LAD1, LAMA2, LAMC1, LBH, LCORL, LEKR1, LEMD3, LHPP, LHX3, LIN28A, LIN28B, LMO1, LNX1, LOXL1, LOXL2, LOXL4, LPAR1, LRP1, LRRC10, LRRC37B, LRRC43,
LRRK1, LSM3, LTA4H, LTB4R2, LTBP1, LTBP2, LUZP1, LYN, LYPLAL1, LYRM4, LYZ, MAF, MAFB, MAFF, MAML2, MAP1S, MAP2, MAP2K2, MAP3K3, MAPK14, MARK3, MAX, MC4R, MCC, MCMBP,
MECOM, MED13L, MEF2C, MEGF9, MEIS1, MEX3B, MFAP2, MFGE8, MFSD2B, MIB2, MICA, MICAL1, MKRN3, MKX, MLIP, MLLT11, MLPH, MLST8, MMP24, MMP24OS, MORC3, MOS, MOV10, MOXD1, MRPL42,
MRTFA, MRTFB, MSI2, MSL2, MSMP, MSRB3, MT1F, MTMR11, MUC22, MYC, MYCN, MYEOV, MYMK, MYO1F, MYO3B, MYO9A, MYO9B, MYPN, NAALADL2, NACA2, NALF1, NAV3, NCAPG, NCKAP5, NCLN,
NCOA2, NCOA6, NCOR2, NDFIP1, NDUFS3, NEK4, NEK7, NEUROG3, NFATC1, NFATC2, NFATC4, NFE2L3, NFIC, NFKBIL1, NHEJ1, NIPBL, NIPSNAP3A, NKAIN3, NKX2-1, NKX2-8, NMBR, NME2, NOA1, NOCT, NOG,
NOP9, NOSTRIN, NOX4, NPAS3, NPEPPS, NPM1, NPPC, NPR2, NPR3, NRM, NSD1, NTAN1, NUCB2, NUCLEOLIN, NUDT3, NUF2, NUP153, NUP37, OR2B2, OR2J3, OR2Z1, OR4A5, OR5D16, OR5L2, OR5V1,
OR9Q1, OSBPL7, OSTN, OTUD4, OTUD7B, P4HA2, PALM2AKAP2, PAN2, PAPPA, PAPPA2, PARN, PARPBP, PASK, PATZ1, PAX1, PAX9, PBX1, PCBD2, PCCB, PCDHB16, PCGF5, PCNP, PCSK5, PCSK6, PCTP,
PDCL2, PDE10A, PDE11A, PDE3A, PDE5A, PDE6D, PDE8A, PDGFRA, PDIA4, PDLIM4, PDS5B, PDXDC1, PDZD2, PEAK3, PEBP4, PELI2, PENK, PEX1, PEX11A, PEX2, PGP, PGPEP1L, PHC1, PHF20, PHF21A,
PHGDH, PIEZO1, PIGF, PIK3R1, PIP4K2A, PIP4K2B, PIPOX, PITX1, PKD1, PKN2, PLAG1, PLCD4, PLCG2, PLEC, PLEKHA1, PLEKHN1, PLOD2, PLPP1, PLPP3, PMAIP1, PMCH, PML, PNKD, PNPT1, PNRC1,
PODN, POLG, POLN, POLR1F, POLR2B, POLR3E, POMC, POPDC3, PPARD, PPIF, PPIL6, PPL, PPM1B, PPP1CA, PPP1R16A, PPP2R2A, PPP3R1, PRAM1, PRDM12, PREX1, PRIM1, PRKAR2A, PRKAR2B, PRKCA, PRKCH,
PRKCZ, PRKG1, PRKG2, PRLHR, PROCR, PRRC2A, PRRX1, PSMC3, PSMG1, PSORS1C1, PSORS1C2, PTCH1, PTEN, PTGR1, PTHLH, PTMA, PTP4A3, PTPDC1, PTPN14, PTPN9, PTPRJ, PWWP3B, PXDN, PXMP4, PXYLP1,
QKI, QNG1, QPCT, QSOX2, R3HDM1, RAB18, RAB28, RAB2B, RAB33A, RAB3IP, RAB40C, RAD51B, RADX, RALGAPA2, RAPSN, RASA2, RASGEF1B, RBBP8, RBL1, RBL2, RBM6, RBMS3, RCCD1, RCN3, RDH14,
RESP18, REST, RFLNA, RFT1, RFX6, RGS13, RGS3, RGS5, RHOBTB2, RHOD, RIC8B, RILPL2, RNF135, RNF24, RNF41, RNGTT, RNLS, RORA, RPGRIP1, RPL34, RPL5, RPN2, RPP14, RPS10-NUDT3, RPS20,
RRAS2, RRBP1, RREB1, RSBN1L, RSPH14, RSRC1, RTF1, RUFY4, RUNX1, RUNX2, RYBP, RYK, SACK1C, SAMD3, SAMD4A, SAMHD1, SATB2, SBNO1, SCIN, SCMH1, SCN4A, SCUBE3, SDHB, SDR16C5, SEC16A,
SEMA3D, SENP2, SENP6, SEPTIN8, SERPINA1, SERPINE2, SERPINH1, SERPINI1, SF3A3, SF3B4, SFMBT1, SFXN1, SGCZ, SGSM3, SH3GL3, SH3RF3, SHISA9, SHOX2, SHROOM4, SIAH1, SIN3A, SIRAL2, SIX1, SIX4, SIX6,
SLC12A2, SLC17A2, SLC22A3, SLC22A5, SLC23A2, SLC23A3, SLC25A13, SLC25A21, SLC25A37, SLC25A43, SLC27A3, SLC35D2, SLC38A4, SLC38A9, SLC39A4, SLC39A5, SLC44A2, SLC4A10, SLC4A3, SLC5A12, SLC6A4, SLC6A6, SLCO1B3, SLCO1C1, SLCO2A1,
SLIT3, SMAD3, SMAD6, SMARCA5, SMC1B, SMIM23, SMIM29, SMOC2, SMOX, SMPD2, SMPD3, SNAP47, SNED1, SNRNP48, SOBP, SOCS2, SOCS5, SORBS2, SOWAHA, SOX3, SOX5, SOX6, SP7, SPAG17, SPAG6,
SPATA18, SPATA31C2, SPATA31F1, SPATA33, SPC25, SPDEF, SPIN1, SPMIP11, SPRY2, SPRY4, SPSB1, SPTBN1, SPTY2D1, SRRM2, SSC5D, ST3GAL4, STAB1, STAG1, STARD3NL, STAT1, STAT2, STAT6, STAU1, STC2, STMP1,
STRADA, STRBP, SUCLG2, SUFU, SULF1, SUPT3H, SV2A, SVEP1, SYN2, SYN3, TACR3, TAF5, TARS1, TASOR, TBC1D5, TBPL1, TBX15, TBX2, TBX4, TBXAS1, TC2N, TCERG1L, TCP11, TEAD1, TEDC2,
TEFM, TENT5A, TENT5C, TET1, TET2, TFAM, TFDP1, TFEC, TGFB2, TGFB3, TGS1, TH, THOC1, THRB, TIPE3, TLE3, TMCC1, TMED10, TMEM100, TMEM126A, TMEM126B, TMEM132C, TMEM176A, TMEM196, TMEM244,
TMEM263, TMEM270, TMPRSS5, TMTC2, TNFSF10, TNNT1, TNNT2, TNP1, TNPO1, TNRC6B, TNS1, TNS3, TOP1MT, TOX, TRA2B, TRAF7, TREH, TRIM13, TRIM25, TRIM38, TRIM48, TRIP11, TRPS1, TSBP1, TSEN15,
TSPAN15, TTLL4, TTLL5, TUBA4A, TULP4, TUT7, TXNDC15, UBD, UBE2C, UBE2N, UBE2V2, UBE2Z, UBL3, UGGT1, UNC5D, UNCX, UPF3A, UPK3A, UQCC1, USP10, USP34, USP37, USP46, VGLL2, VGLL4,
VIL1, VTA1, WDR70, WDR72, WFIKKN1, WNK3, WNT3A, WNT4, WNT5A, WNT6, WNT9A, WWC2, WWP2, WWTR1, XRCC1, XYLT1, YEATS4, ZBTB11, ZBTB24, ZBTB38, ZBTB4, ZBTB7C, ZCCHC24, ZDHHC24, ZDHHC7,
ZFAT, ZFHX4, ZHX3, ZKSCAN1, ZMIZ1, ZNF143, ZNF280C, ZNF311, ZNF318, ZNF322, ZNF341, ZNF346, ZNF367, ZNF438, ZNF462, ZNF483, ZNF493, ZNF518A, ZNF521, ZNF638, ZNF652, ZNF678, ZNF70, ZNF713, ZNF76,
ZNF763, ZNF786, ZNF793, ZNF844, ZNFX1, ZNRD2, ZRANB1, ZSCAN2, ZZZ3
